Curated Gene Ontology annotations of one organism
Evidence codes: IDA direct assay

cellulose catabolic process (biological process, GO:0030245)
- GH7B (Exoglucanase GH7B): involved in, IDA PMID:23733951

cellulose 1,4-beta-cellobiosidase activity (molecular function, GO:0016162)
- GH7B: enables, IDA PMID:23733951

Organism: Limnoria quadripunctata
